Organism: Homo sapiens
Source: Harmonizome dataset Reactome Pathways
Set type: pathway
Association: protein-pathway associations from curated pathways
Measurement: association by literature curation

Genes (13):
- ARSA (arylsulfatase A)
- ARSB (arylsulfatase B)
- ARSD (arylsulfatase D)
- ARSF (arylsulfatase F)
- ARSG (arylsulfatase G)
- ARSH (arylsulfatase family member H)
- ARSI (arylsulfatase family member I)
- ARSJ (arylsulfatase family member J)
- ARSK (arylsulfatase family member K)
- ARSL (arylsulfatase L)
- STS (steroid sulfatase)
- SUMF1 (sulfatase modifying factor 1)
- SUMF2 (sulfatase modifying factor 2)

Gene set: The activation of arylsulfatases
Link: http://www.reactome.org/PathwayBrowser/#/R-HSA-1663150
